# thymidine biosynthetic process

Organism: Gallus gallus
Source: Gene Ontology annotations
Aspect: biological process
Evidence codes: IEA electronic annotation

The chemical reactions and pathways resulting in the formation of thymidine, deoxyribosylthymine thymine 2-deoxyriboside, a deoxynucleoside very widely distributed but occurring almost entirely as phosphoric esters in deoxynucleotides and deoxyribonucleic acid, DNA.

Genes annotated directly (1):
- TK1 (thymidine kinase 1): involved in, IEA

Identifier: GO:0046105
Synonyms: deoxyribosylthymine biosynthesis; deoxyribosylthymine biosynthetic process; thymidine anabolism; thymidine biosynthesis; thymidine formation; thymidine synthesis
Parent terms: is a thymidine metabolic process; is a pyrimidine deoxyribonucleoside biosynthetic process
